catalytic step 2 spliceosome
Candida parapsilosis CDC317, Gene Ontology annotations

A spliceosomal complex that contains three snRNPs, including U5, bound to a splicing intermediate in which the first catalytic cleavage of the 5' splice site has occurred. The precise subunit composition differs significantly from that of the catalytic step 1, or activated, spliceosome, and includes many proteins in addition to those found in the associated snRNPs.

Identifier: GO:0071013
Parent terms: is a spliceosomal complex; is a catalytic complex
Aspect: cellular component
Evidence codes: IEA electronic annotation

Genes annotated directly (1):
- CPAR2_201390 (uncharacterized protein): part of, IEA
